Phenotype: increased locomotor activity
Species: Rattus norvegicus
Database: Rat Genome Database, Mammalian Phenotype annotations
Description: general increase in locomotor activity; increased movement from one place to another
Identifier: MP:0031391
Synonyms: high spontaneous locomotor activity; hyperlocomotion; increased activity in horizontal open field test; increased spontaneous locomotor activity; wild running
Parent terms: is a abnormal locomotor behavior; is a hyperactivity

Genes whose perturbation gives this phenotype (1):
- Fmr1 (fragile X messenger ribonucleoprotein 1): PMID:36536454
